Gene set: Peptide Hormone Secretion (GO:0030072)
Species: Homo sapiens
Database: Enrichr library GO Biological Process 2026
Set type: genes annotated to a Gene Ontology biological process
Resource: http://www.geneontology.org/

Genes (27):
- ADCYAP1 (adenylate cyclase activating polypeptide 1)
- CAMK2G (calcium/calmodulin dependent protein kinase II gamma)
- CDK16 (cyclin dependent kinase 16)
- CYB5R4 (cytochrome b5 reductase 4)
- ECRG4 (ECRG4 augurin precursor)
- EDN1 (endothelin 1)
- EDN3 (endothelin 3)
- EXOC3L1 (exocyst complex component 3 like 1)
- FAM3B (FAM3 metabolism regulating signaling molecule B)
- FFAR4 (free fatty acid receptor 4)
- GAL (galanin and GMAP prepropeptide)
- GHRH (growth hormone releasing hormone)
- GHRL (ghrelin and obestatin prepropeptide)
- GHSR (growth hormone secretagogue receptor)
- HNF1A (HNF1 homeobox A)
- IL6 (interleukin 6)
- MAFA (MAF bZIP transcription factor A)
- NEUROD1 (neuronal differentiation 1)
- PARK7 (Parkinsonism associated deglycase)
- PDX1 (pancreatic and duodenal homeobox 1)
- PTPRN (protein tyrosine phosphatase receptor type N)
- RAB1A (RAB1A, member RAS oncogene family)
- RIMS2 (regulating synaptic membrane exocytosis 2)
- SLC30A8 (solute carrier family 30 member 8)
- SNX19 (sorting nexin 19)
- TOR2A (torsin family 2 member A)
- VIP (vasoactive intestinal peptide)
